Relations of Homo sapiens INF2 in curated interaction databases, through Pathway Commons

INF2 interacts with ACTB (IntAct/BioGRID) [PMID 26496610, 34079125, 35271311]; ACTC1 (BioGRID) [PMID 30890647]; ACTG1 (BioGRID) [PMID 35271311]; ACTR2 (IntAct/BioGRID) [PMID 26496610]; ADD1 (IntAct/BioGRID) [PMID 26496610]; AHR (BioGRID) [PMID 33961781]; AKAP1 (BioGRID) [PMID 34079125]; ALDH3B1 (BioGRID) [PMID 33961781]; ALG3 (IntAct) [PMID 29547901]; ALK (IntAct/BioGRID) [PMID 35384245]; ANAPC5 (BioGRID) [PMID 33961781]; ANAPC7 (BioGRID) [PMID 33961781]; ANKRD28 (BioGRID) [PMID 33961781]; ANLN (IntAct/BioGRID) [PMID 26496610, 31586073]; ANPEP (BioGRID) [PMID 34709727]; AP1G2 (BioGRID) [PMID 33961781]; ARAP3 (BioGRID) [PMID 33961781]; ARHGEF1 (BioGRID) [PMID 33961781]; ARHGEF10 (BioGRID) [PMID 33961781]; ARHGEF4 (BioGRID) [PMID 33961781]; ARMCX5 (BioGRID) [PMID 33961781]; ASCC3 (BioGRID) [PMID 33961781]; ATP2A1 (BioGRID) [PMID 34079125]; AURKB (IntAct/BioGRID) [PMID 32707033]; B3GAT1 (BioGRID) [PMID 34079125].
INF2 interacts with BAG3 (BioGRID) [PMID 33961781]; BAG5 (BioGRID) [PMID 33961781]; BANP (BioGRID) [PMID 33961781]; BBS10 (BioGRID) [PMID 33961781]; BCAP31 (BioGRID) [PMID 34079125]; BCR (IntAct/BioGRID) [PMID 32707033]; BDKRB2 (IntAct/BioGRID) [PMID 28298427]; BIRC6 (BioGRID) [PMID 33961781]; BMI1 (IntAct) [PMID 34316702]; BRAT1 (BioGRID) [PMID 33961781]; BSG (BioGRID) [PMID 34709727]; BTF3 (BioGRID) [PMID 33644029]; CALD1 (BioGRID) [PMID 35271311]; CALM1 (BioGRID) [PMID 35271311]; CALM2 (BioGRID) [PMID 35271311]; CALM3 (BioGRID) [PMID 35271311]; CAMK2G (BioGRID) [PMID 33961781]; CAMKK2 (BioGRID) [PMID 33961781]; CANX (IntAct/BioGRID) [PMID 29568061]; CAPZA2 (IntAct/BioGRID) [PMID 26496610]; CAPZB (BioGRID) [PMID 35271311]; CCNF (BioGRID) [PMID 36114006]; CCP110 (BioGRID) [PMID 33961781]; CCZ1 (BioGRID) [PMID 33961781]; CCZ1B (BioGRID) [PMID 33961781].
INF2 interacts with CD55 (BioGRID) [PMID 22939629]; CDC42 (BioGRID) [PMID 31871319]; CEP97 (BioGRID) [PMID 33961781]; CFAP97 (IntAct/BioGRID) [PMID 26496610]; CIT (BioGRID) [PMID 31586073]; CKAP4 (BioGRID) [PMID 34079125]; CLEC4E (BioGRID) [PMID 34709727]; COPE (BioGRID) [PMID 27684187]; CPLX2 (BioGRID) [PMID 33961781]; CRK (IntAct/BioGRID) [PMID 26496610]; CSNK2A1 (IntAct/BioGRID) [PMID 22113938]; CST1 (BioGRID) [PMID 33961781]; CTR9 (BioGRID) [PMID 33961781]; CXADR (BioGRID) [PMID 34079125]; DBN1 (IntAct/BioGRID) [PMID 26496610]; DERL1 (BioGRID) [PMID 34079125]; DNAJB4 (BioGRID) [PMID 33961781]; DNAJC1 (BioGRID) [PMID 33957083]; DNAJC25 (BioGRID) [PMID 33957083]; DST (IntAct) [PMID 26496610]; DYNLL1 (BioGRID) [PMID 35271311]; DYNLL2 (BioGRID) [PMID 35271311]; ECT2 (BioGRID) [PMID 31586073]; ELOVL5 (BioGRID) [PMID 34079125]; EMD (BioGRID) [PMID 34079125].
INF2 interacts with ERF (BioGRID) [PMID 33961781]; ERGIC2 (BioGRID) [PMID 34079125]; ERH (IntAct/BioGRID) [PMID 20360068]; ESR2 (BioGRID) [PMID 29509190]; ESRP2 (BioGRID) [PMID 33961781]; ETV3 (BioGRID) [PMID 33961781]; FAM91A1 (BioGRID) [PMID 33961781]; FBXO7 (BioGRID) [PMID 33961781]; FCSK (BioGRID) [PMID 33961781]; FIS1 (BioGRID) [PMID 32877691]; FKBP8 (BioGRID) [PMID 32877691]; FLNA (IntAct/BioGRID) [PMID 26496610]; FOXK2 (BioGRID) [PMID 33961781]; GAK (IntAct/BioGRID) [PMID 26496610, 33961781]; GCN1 (BioGRID) [PMID 22939629]; GET4 (BioGRID) [PMID 33961781]; GJA1 (BioGRID) [PMID 34079125]; GJD3 (BioGRID) [PMID 34079125]; GRIPAP1 (BioGRID) [PMID 33961781]; HAUS3 (BioGRID) [PMID 33961781]; HAUS5 (BioGRID) [PMID 33961781]; HAUS6 (BioGRID) [PMID 33961781]; HDAC2 (BioGRID) [PMID 30737378]; HDAC6 (BioGRID) [PMID 35676659]; HERC1 (BioGRID) [PMID 33961781].
INF2 interacts with HERC4 (BioGRID) [PMID 33961781]; HK2 (BioGRID) [PMID 33961781]; HNRNPL (BioGRID) [PMID 28611215]; HPS3 (BioGRID) [PMID 33961781]; HSD17B11 (BioGRID) [PMID 34079125]; HSD3B7 (BioGRID) [PMID 34079125]; HSPA1A (BioGRID) [PMID 32687490, 33961781]; HSPA1B (BioGRID) [PMID 32687490, 33961781]; HSPA2 (BioGRID) [PMID 33961781]; HSPA7 (BioGRID) [PMID 32687490, 33961781]; HSPA8 (BioGRID) [PMID 32687490, 33961781]; HULC (BioGRID) [PMID 32572027]; IFI16 (BioGRID) [PMID 25693804]; IFT122 (BioGRID) [PMID 33961781]; IFT140 (BioGRID) [PMID 33961781]; IGF1R (IntAct/BioGRID) [PMID 35384245]; INTS11 (BioGRID) [PMID 33961781]; INTS14 (BioGRID) [PMID 33961781]; IQGAP1 (IntAct/BioGRID) [PMID 26496610]; KIF14 (BioGRID) [PMID 31586073]; KIF23 (BioGRID) [PMID 31586073]; KRAS (BioGRID) [PMID 34079125]; LAMP2 (BioGRID) [PMID 34079125]; LARP7 (BioGRID) [PMID 26725010]; LIMA1 (IntAct/BioGRID) [PMID 26496610].
INF2 interacts with LMBR1L (BioGRID) [PMID 31073040]; LNPK (BioGRID) [PMID 34079125]; LRRC59 (BioGRID) [PMID 32788342, 34079125]; LSS (BioGRID) [PMID 33961781]; MOB3C (BioGRID) [PMID 37536630]; MOV10 (BioGRID) [PMID 22658674]; MTCH1 (BioGRID) [PMID 32877691]; MTCH2 (BioGRID) [PMID 32877691]; MTR (BioGRID) [PMID 33961781]; MYC (BioGRID) [PMID 29467282]; MYH11 (IntAct/BioGRID) [PMID 26496610]; MYH9 (IntAct/BioGRID) [PMID 26496610]; MYO18A (IntAct/BioGRID) [PMID 26496610]; MYO19 (IntAct/BioGRID) [PMID 26496610]; MYO1C (IntAct/BioGRID) [PMID 26496610]; MYO5C (IntAct/BioGRID) [PMID 26496610]; N4BP2L2 (BioGRID) [PMID 33961781]; NAB2 (BioGRID) [PMID 33961781]; NACC2 (BioGRID) [PMID 33961781]; NEDD1 (BioGRID) [PMID 33961781]; NEK7 (IntAct/BioGRID) [PMID 32707033]; NPRL3 (BioGRID) [PMID 33961781]; NRP1 (BioGRID) [PMID 34709727]; NUP155 (BioGRID) [PMID 34079125]; NUPR1 (BioGRID) [PMID 32780723].
INF2 interacts with NXF1 (BioGRID) [PMID 22658674]; OCIAD1 (BioGRID) [PMID 32877691]; ODAD2 (BioGRID) [PMID 33961781]; OSBPL10 (BioGRID) [PMID 33961781]; OTULINL (BioGRID) [PMID 31056421]; PALD1 (BioGRID) [PMID 33961781]; PANK4 (BioGRID) [PMID 33961781]; PANX1 (BioGRID) [PMID 34079125]; PDGFRB (IntAct/BioGRID) [PMID 35384245]; PDXDC1 (BioGRID) [PMID 33961781]; PER1 (BioGRID) [PMID 33961781]; PEX1 (BioGRID) [PMID 33961781]; PEX6 (BioGRID) [PMID 33961781]; PFN1 (BioGRID) [PMID 34079125]; PFN2 (IntAct/BioGRID) [PMID 28514442, 33961781]; PHLDA1 (BioGRID) [PMID 33961781]; PI4K2B (BioGRID) [PMID 33961781]; PI4KA (BioGRID) [PMID 33961781]; PIK3CA (IntAct) [PMID 34591642]; PIP (BioGRID) [PMID 33961781]; PIPSL (BioGRID) [PMID 33961781]; PLEKHA4 (BioGRID) [PMID 31091453]; PLEKHG4 (BioGRID) [PMID 33961781]; PLEKHH3 (BioGRID) [PMID 33961781]; POLD1 (BioGRID) [PMID 33961781].
INF2 interacts with PPFIBP1 (BioGRID) [PMID 33961781]; PPIP5K1 (BioGRID) [PMID 33961781]; PPP1CA (IntAct/BioGRID) [PMID 25593058, 29669786]; PPP1CB (IntAct/BioGRID) [PMID 26496610]; PPP1CC (IntAct/BioGRID) [PMID 26496610]; PRC1 (BioGRID) [PMID 31586073]; PRNP (BioGRID) [PMID 36543142]; PRR14L (BioGRID) [PMID 33961781]; PTPN1 (BioGRID) [PMID 32877691]; PXMP2 (BioGRID) [PMID 34079125]; QRICH1 (BioGRID) [PMID 33961781]; RAB11A (BioGRID) [PMID 34079125]; RAB20 (BioGRID) [PMID 33961781]; RAB35 (BioGRID) [PMID 34079125]; RAB3B (BioGRID) [PMID 34079125]; RAB4A (BioGRID) [PMID 34079125]; RAB5A (BioGRID) [PMID 34079125]; RAB7A (BioGRID) [PMID 34432599]; RAB9A (BioGRID) [PMID 34079125]; RAC1 (BioGRID) [PMID 31871319]; RAC2 (BioGRID) [PMID 31871319]; RAD17 (BioGRID) [PMID 33961781]; REEP5 (BioGRID) [PMID 34079125]; RGL3 (BioGRID) [PMID 33961781]; RGPD8 (BioGRID) [PMID 33961781].
INF2 interacts with RHBDD1 (BioGRID) [PMID 31177093]; RHOA (BioGRID) [PMID 31871319]; RHOC (BioGRID) [PMID 31871319]; RHOD (BioGRID) [PMID 31871319]; RHOF (BioGRID) [PMID 31871319]; RHOG (BioGRID) [PMID 31871319]; RHOT2 (BioGRID) [PMID 32877691]; RICTOR (BioGRID) [PMID 33961781]; RIN1 (BioGRID) [PMID 33961781]; RIPK1 (BioGRID) [PMID 33961781]; RLIM (BioGRID) [PMID 33961781]; RMDN3 (BioGRID) [PMID 32877691]; RND1 (BioGRID) [PMID 31871319]; RNF123 (BioGRID) [PMID 33961781]; RNF31 (BioGRID) [PMID 33961781]; RPAP1 (BioGRID) [PMID 33961781]; RPN1 (BioGRID) [PMID 34079125]; RPN2 (BioGRID) [PMID 34079125]; RPS6KA1 (BioGRID) [PMID 31678930]; RSPRY1 (IntAct/BioGRID) [PMID 28514442, 33961781]; S100A6 (BioGRID) [PMID 33961781]; SBF1 (BioGRID) [PMID 33961781]; SBF2 (BioGRID) [PMID 33961781]; SCARB2 (IntAct/BioGRID) [PMID 30833792]; SEC61B (BioGRID) [PMID 32788342, 34079125].
INF2 interacts with SEC62 (BioGRID) [PMID 34079125]; SETX (BioGRID) [PMID 33961781]; SHKBP1 (BioGRID) [PMID 33961781]; SLC25A31 (BioGRID) [PMID 33961781]; SLC25A46 (BioGRID) [PMID 32877691]; SMG8 (BioGRID) [PMID 33961781]; SNAPC4 (BioGRID) [PMID 33961781]; SPG11 (BioGRID) [PMID 33961781]; SPOP (BioGRID) [PMID 28805822, 29996942, 31776466, 31911863, 33862460, 34133717]; SSH3 (BioGRID) [PMID 33961781]; SSR1 (BioGRID) [PMID 34079125]; ST7 (BioGRID) [PMID 29395067]; STIM1 (BioGRID) [PMID 34079125]; STUB1 (BioGRID) [PMID 33961781]; STX4 (BioGRID) [PMID 34079125]; STX6 (BioGRID) [PMID 34079125]; STX7 (BioGRID) [PMID 34079125]; STXBP3 (BioGRID) [PMID 33961781]; SYNPO (IntAct/BioGRID) [PMID 26496610]; TANGO6 (BioGRID) [PMID 33961781]; TBC1D2B (BioGRID) [PMID 33961781]; TCF7L2 (BioGRID) [PMID 33961781]; TFRC (BioGRID) [PMID 34709727]; TIPARP (BioGRID) [PMID 35439318]; TMOD3 (IntAct/BioGRID) [PMID 28514442, 33961781].
INF2 interacts with TMPO (BioGRID) [PMID 34079125]; TMPRSS11B (BioGRID) [PMID 34709727]; TMPRSS2 (BioGRID) [PMID 34709727]; TMPRSS4 (BioGRID) [PMID 34709727]; TMT1A (BioGRID) [PMID 34079125]; TOMM20 (IntAct/BioGRID) [PMID 29568061]; TOMM22 (IntAct/BioGRID) [PMID 29568061]; TOP3B (BioGRID) [PMID 35748872]; TRIM25 (BioGRID) [PMID 29117863]; TRIM32 (BioGRID) [PMID 33961781]; TRIM65 (BioGRID) [PMID 33961781]; TRIM67 (BioGRID) [PMID 36215168]; TSTD2 (BioGRID) [PMID 33961781]; TUBA1A (BioGRID) [PMID 33961781]; TUBGCP6 (BioGRID) [PMID 33961781]; TUSC2 (BioGRID) [PMID 33961781]; UBB (BioGRID) [PMID 33961781]; UBE2R2 (IntAct/BioGRID) [PMID 21900206]; UHMK1 (IntAct/BioGRID) [PMID 32707033]; USP34 (BioGRID) [PMID 33961781]; VASP (BioGRID) [PMID 34079125]; VCP (BioGRID) [PMID 23383273]; VPS13C (BioGRID) [PMID 33961781]; VPS16 (BioGRID) [PMID 33961781]; VPS33A (BioGRID) [PMID 33961781].
INF2 interacts with VPS41 (BioGRID) [PMID 33961781]; WDR59 (BioGRID) [PMID 33961781]; WDR81 (BioGRID) [PMID 33961781]; XRCC3 (BioGRID) [PMID 33961781]; ZBTB18 (IntAct) [PMID 35800763]; ZDHHC5 (IntAct) [PMID 31402609]; ZNF195 (BioGRID) [PMID 33961781]; ZNF585A (BioGRID) [PMID 26496610]; ZNG1C (BioGRID) [PMID 33961781]; ZRANB1 (BioGRID) [PMID 35944360].